Organism: Homo sapiens
Source: Alliance of Genome Resources disease annotations
Evidence codes: IAGP association of genotype and phenotype

Associated genes (1):
- MRTFA (myocardin related transcription factor A): implicated, IAGP

Disease: immunodeficiency 66
A primary immunodeficiency disease characterized by onset in infancy of recurrent bacterial infections and defective immune cell migration and chemotaxis primarily in neutrophils although other cell types may also be affected that has material basis in homozygous or compound heterozygous mutation in the MKL1 gene on chromosome 22q13.1-q13.2.
Identifier: DOID:0111998
Synonyms: IMD66; MRTFA-RELATED CONDITION
Parent terms: is a autosomal recessive disease; is a primary immunodeficiency disease
